Organism: Homo sapiens
Source: Harmonizome dataset Roadmap Epigenomics Histone Modification Site Profiles
Set type: histone modification site profile
Association: gene-histone modification site profile associations by modification of histone near gene in cell or tissue
Measurement: histone DNA-binding by ChIP-seq

Genes (1247):
RAB5A, C12orf57, TRUB2, TM9SF1, PCNA-AS1, PPP1R2C, CENPL, C2orf42, XRCC6, ANKRD33B, EXTL1, LIN7C, MIR135A1, FREM3, H2AC8, JPH4, KSR2, MASTL, OGA, PSD2, ANKHD1-EIF4EBP3, LRR1, DDX11L2, DAB2IP, PRKRIP1,
RGL4, STX18, SELENOT, SCD5, GRK7, NDUFA13, SYF2, TIPE2, PCNX4, RELT, WDR36, ODR4, NTN3, KPTN, MIR17, SNORA41, GALR3, NBR2, MIR641, VSIG10L, NXPE3, OSBPL9, ANKRD29, BDNF-AS, SNORD88A,
CCDC59, ENTREP3, CDC14A, CD44, STAT5A, TMEM120B, RPUSD3, FNIP1, BCAS3, ZNF132, DCHS2, MTF1, TSLIG3A, FBLN7, PDE5A, PAPOLA, MIR34A, RMI1, BRMS1L, MGRN1, SNORA21, CDKL2, NKX6-3, CCDC174, PARVG,
ZNF141, LOC100294362, FOLR1, PALM3, ATP23, NAP1L4, CDH16, PARP16, KBTBD3, MIR487A, CYP2U1, TMEM183BP, ADRA1D, NME1-NME2, SNORD22, C11orf71, ZNF184, PTGER2, MIR4728, GPRC5C, IFT172, RNF141, TMEM41B, SLC1A6, GPR137C,
TTF2, PQBP1, CBLL1, TRAK1, TPT1, TYRO3P, RNU6ATAC, RGL2, MIR106B, MIR363, MIR3650, YJU2B, DAP3, TNFAIP8L2-SCNM1, JCAD, IP6K1, GAS2L2, CAND2, SCARNA1, MIR2467, HSPA9, HYPK, CRHBP, BRWD1, KCNE5,
MKLN1, SNORD47, SNX16, RBBP5, FUCA2, LOC100130357, NR1H2, ALDH5A1, THEMIS2, LOXHD1, ADCY8, RNF114, FBF1, DOK4, INTS2, ZNF571, ASB13, SH2D5, PRKCSH, ZNF485, POU4F1, CENPE, SNORD105B, SSTR3, NADK2,
MIR23AHG, CWH43, RPL36AL, CNTNAP5, MAP3K8, DDX5, TSSK1B, PTDSS1, ANKMY2, MIR367, SEC63, LRRC37B, C16orf95, FTSJ1, CYCS, HNRNPA0, PCDH12, KRT78, JMJD8, DIXDC1, SCARNA5, IKZF4, SNORD116-10, SDHC, SFI1,
NVL, MAPK6, IGF2, NEURL4, PPM1G, TRAPPC5, SNORD78, ISLR, C19orf81, SNORA71A, ASGR2, TRAPPC1, PPP2CA, ADRB2, SERINC4, ANKS1B, FOXP2, SETD7, POLR3B, NAA60, MSLNL, GSDMA, CD164, SPATA25, TMEM91,
TRIM67, ATR, SNORD10, TXNDC16, MIR2110, PLCB2, TYSND1, KIF19, EPHA5, F2, LGALS13, SNX32, SNORA33, CCDC180, MIR4521, WDR59, SH3GL1P1, PRRC2B, ANGPT4, PKP3, PRIMA1, ANKRD13C, PDE1B, RPL13P5, NRF1,
CIMAP1D, SAXO5, C10orf88, TRIM2, KCNK15, MRPS27, DYNC2H1, BRCA1, CYP24A1, LOC100630918, MIR3198-2, RIPOR2, TMEM183A, CRABP1, RPP25, UBLCP1, ERH, TEKTL1, MIR3064, BCL2L13, MT1F, ELOC, ORMDL3, PURA, TRAPPC2,
MIR2355, VWA3A, ANKRD13C-DT, LOC100130691, PDK1, SNORA74B, FLJ44635, RANBP3, BRD1, YME1L1, ABI3, TAF1D, CORT, TXNRD3, SNORA8, PRKAR2A, GGT6, TEFM, RAVER1, PEG10, IRF2, MIR24-2, THAP8, ZDHHC12, ACY3,
AGPS, ZNF663P, TRA2B, ZBTB25, MIR1231, PCDH1, RLN3, DHX40, RTP1, HMGCR, SNORA62, NKIRAS2, NWD2, CIRSR, PMAIP1, MIF4GD, MIR92A2, ATP5MF-PTCD1, PRDX6, TDRKH, TYW5, WIZ, ZNF292, RPL15, MMACHC,
PKIA, BSG, MT1A, BICD1, RPL4, ATP5MF, MIR302A, MFSD2B, MIR4687, LOC100130417, H2AC20, ECSCR, BEND7, CNOT7, CNOT2, DTX2P1-UPK3BP1-PMS2P11, PITX3, TEX35, PRSS33, LINC00574, SNORA23, ONECUT1, KREMEN2, FAAH, SLC33A1,
SORD, IGSF21, CIDEA, OPA3, SUMO4, PPIA, SFT2D3, P4HA3, TRAPPC8, DXO, MIR298, MIR545, FASTKD4, TRIM44, SMARCB1, HAUS5, NAMPT, RUBCNL, MIR4685, ESRP1, PTRHD1, CPT1C, RPL37A, CHCHD5, DUSP18,
LPP-AS2, DOC2A, ADRA1B, CASP2, EEF1A1, RAB3C, TRIP4, CRIP3, NHLRC4, RHBDD1, EIF3D, HACL1, SNORD19, MCF2L, PRM2, PLXDC2, DAB1, HCG4, CILP, THUMPD1, MAP7D2, MIR569, EPM2AIP1, LOC728084, POLR1G,
TMEM143, L3MBTL2, NUP153, CA5BP1, CIDEB, ENSA, CLIP3, TMEM145, PPP2R5B, PPP5C, LINC01558, CCDC43, ZCCHC9, CHN2, LINC01565, PRKACG, TMEM278, BCLAF1, CCL19, SDR39U1, ELP2, GABPA, ACVR2B, MIR4775, PXMP4,
SNAPC3, GTF2F1, LINC01465, SOWAHC, IL17B, ERBB3, ZBED5, SCARNA11, TUBGCP4, DARS2, TOB2, LOC100289361, MMP16, VSIR, UQCC5, CCDC134, PRORSD1P, LPP, MANBA, RRP9, GPR61, AMIGO2, DRC9, GOLGA2P5, LTBR,
EPC2, UBXN2A, EMC10, MIR3132, TFCP2, RNF25, BOLA3-DT, RPRM, PIAS3, AIFM2, PRSS46P, MIR558, IFNGR1, NOP9, TMEM11, STARD4, NPM2, LOC100128398, FLVCR1-DT, GCC1, RDH5, CDCP2, RARG, TOP1MT, TECPR1,
MIR144, ZNF583, IST1, ATG16L2, POLR3D, PASK, DGAT2, HDHD5-AS1, MIGA2, POMK, MIR19A, PSMD3, ACTG2, SLC29A3, SNORA70B, CST9, ZNHIT3, CACNA2D4, SCAF8, PLD1, ESPN, PSMA4, HMGA2, PHTF2, RAB3GAP2,
CFDP1, SLURP1, AGBL3, YWHAG, RPL30, CCDC90B, STOML2, TRAF5, ZWILCH, CDS1, MEOX2, USP21, RIPK3, REC8, CDK5RAP1, GMPR2, HMGN4, METTL25, SLC6A12, RBBP4, KLHL42, MIR3126, MIR518F, CLDN20, TSSK6,
KHDRBS2, CHAT, ATAD1, MIR4683, MOCS3, HDHD2, PMS1, MDN1, ITGB4, ANGPTL7, RASSF10, RSPH1, ESRRG, CARTPT, TMEM89, MIR302D, ZC3HAV1L, PPP6C, NES, RNF138P1, BLOC1S3, LSAMP, ABHD17B, SNORA55, TUBGCP5,
RPS6, MIR4723, RAB5B, BICC1, PDCD10, EIF2S3, CPSF3, SNX14, PDE12, MZB1, DCTN4, ITPKC, UBXN4, SNORD34, NT5C2, LTB4R, ORC2, FADS6, CIART, UPB1, NAGK, TMEM74B, PDSS1, ACSL4, PTCD2,
FSCN2, NPEPL1, MLH1, PIP5K1A, RANGRF, GDF15, CEP350, ZNF850, HNRNPH3, SERINC2, SNORD33, HNRNPF, STAT6, MCF2L-AS1, UNC5CL, GAL3ST1, PRELID3A, NFAM1, SNORD77, SNORA32, BRD4, MTF2, ALAS1, IRAG1-AS1, MIR4800,
MIRLET7A3, SNORD73A, PAIP2, SNORD66, COG3, ZNF829, RAB30, SPHAR, ATP5MC3, RAD51, LOC100128239, KIAA1191, PIGV, CCR9, MAT2A, FBXO15, GJC3, CAV2, PRKCE, LOC100130238, NME1, CKS2, ZNF878, ZNF181, MRPL21,
MIR600, DDX31, SRA1, CCDC144NL, C8orf33, MVP, MRGPRE, DNAH10, TMEM37, FGFR1OP2, CACTIN, OFD1, MIR25, TARM1, TEAD2, ZFC3H1, MOGAT1, IL6, MPI, MIR15B, PRPF38B, GNB3, SLC30A2, PPP2R3C, SDS,
SLC9A2, PDCL3, C1QTNF2, MIR3127, FRG1, ST6GAL1, CIB4, OMP, DSTNP2, CTU1, RBM7, FLJ33534, DCTN6, GPIHBP1, SLC51A, UBE2E2, KIF22, NNAT, SFXN4, KAT7, SS18L2, SNORD38B, SEC22A, BCL2L11, ZBED10P,
ZNF839, TMEM132E-DT, TMCO6, ISCA1, WWTR1-AS1, EFCAB6, TMEM60, EPHA10, ZFYVE27, SELENOW, MRGPRG, SMIM15, POLR1F, PAFAH2, CEP162, LINC00588, UBE4A, FBN3, C17orf75, ZNF793, LSMEM2, SNORA68, MIR374A, MIR877, SNORA2C,
FAM3A, PEX16, ULBP1, ZNF133, THNSL1, CTTNBP2NL, DSCC1, MIR20A, CDC37L1, NR4A3, NHLRC1, MRPL40, CALM2, PPM1L, TFAM, LAMA4, THBS3, SYNGR4, LOC100507577, PRPF40A, RNMT, SCARNA15, SDCBP2, NECAP1, CX3CL1,
GRPEL1, HSPA5, ANKHD1, ARMC5, CNNM4, ARFGAP3, TTBK2, MIR1226, BLOC1S2, YIPF6, DUSP13B, FRG1BP, PGM1, ZNF154, ZNF552, COX7A2, PAX6, MIR451A, FHDC1, ZNF471, MIR19B1, PARD6B, F11R, IQSEC1, TULP3,
FBXL5, C16orf46, SNRPC, FABP3, C20orf144, MEST, ANP32E, LMTK3, THAP2, TM4SF1, MIR4672, ZNF563, TRMO, AATF, SGCE, SNORD31, RNF39, MIR1324, AP5Z1, B9D2, MCF2L2, SERPINE1, INKA1, ZNF569, CAMKMT,
ZNF320, CSE1L, MDP1, CIPC, MIR516B1, DPEP1, MIR596, CDR1, VIPAS39, LRRFIP2, CEP70, HAND1, ZNF317, ARHGEF37, YARS2, H2BC8, EFNA4, FAM167A, ALDH18A1, SEMA4D, OR2V2, PYY2, PPP1R7, MAMDC4, COMMD10,
CASQ2, CDK5RAP3, SLC25A44, FAM162A, CMTM4, PSMC4, EGFEM1P, SYN1, MIR4653, ABCE1, PRSS8, ZNF708, MAP3K12, DRD4, SAR1B, HCG25, ZNF260, ZFR, TOMM7, ZNF568, ACAP1, ZNF137P, HIPK3, GLOD5, GOSR1,
RAB39A, GTPBP2, H2BC21, RCBTB1, CCDC22, ARL6IP6, ADARB2-AS1, CFAP44, HVCN1, SPAG9, SNORD30, IPO8, VWDE, LOC100133461, TBX4, PAK5, GRM4, CDA, LGALS17A, TRMT10B, DCAF12, PITPNC1, UTP3, VRTN, MIR103B1,
KCNN2, PDXK, ZNF548, MED19, XRCC1, SNAPC5, SNORA60, TSPAN11, PLCXD2, FZD4, AKTIP, SNORA10, GPRC5A, YOD1, POLE4, COXFA4L2, MUC4, MIR4732, COQ10B, DBI, GADD45GIP1, SLC10A6, MIR1307, MIR517C, CCDC24,
TCTN3, MTCL2, MYL2, ANAPC10, CARMIL3, RHOF, ATP1B3, MGC72080, PHC3, MIR4720, NUDC, C1orf94, MAPK10, ULBP3, EIF4B, PARP3, G3BP1, TAB1, LENEP, LOC283332, GLOD4, ANXA2P1, ELOVL6, WDR7, GALNT18,
H4C8, CEP57, PSORS1C2, RFX3, SLC43A2, CEP72, ZNF558, HEATR5A, ATP13A2, SCAP, HNRNPK, RIF1, CCS, SLC39A9, ERVMER34-1, MIR346, PRORP, TFIP11, HAR1A, NECAB1, MIR18A, SLC25A11, MIR1322, RGS7BP, MIR103B2,
USP1, OPTN, CDC27, DCAF4, NKG7, GTF3C4, PIGN, ZNF215, SLC44A3, MAN2B2, H3C1, LOC100505715, ANP32A-IT1, TRIM7, YJU2, SUCLA2, ORMDL1, MIR2116, AHSP, ARMH3, SLC30A10, LINC00102, U2SURP, SPOCK3, PCCB,
SNORD2, MIRLET7G, KLK8, COX7A1, MRS2, EXD1, SNORD99, KPNB1, SNORD138, FLJ45513, ZIK1, LOC100505549, TVP23A, SCRN3, MIR4695, COQ8B, SELENBP1, DMAP1, PERM1, SERF2, PHLDA1, CNOT4, POLR2H, EML4, ZNF274,
ZDHHC11, COX7C, SNORD44, ICAM1, GLDC, MAPKAPK3, STAU2, YY1AP1, MIR4738, C18orf32, PRDM2, MCIDAS, CCRL2, LONP2, GOT1, NARF, MIR4429, CACNG7, IMMT, PLPP1, SERPINI1, CDHR3, DLEU1, MAP2K3, GPR146,
IL34, NDST1, AHSA1, MIR130A, SVEP1, RASAL1, ELL3, CD276, LOC100132891, MED17, NUP93, GIPC1, CST11, SNORD15B, PPP1R3D, SNORD58C, RASGRF2, C5orf24, KAT14, PDGFB, FUT2, MIR519C, MIRLET7BHG, PABIR1, COPG1,
CLK1, FAM161A, SRRM2, HTR2C, TRPC4AP, NRSN2, BCAN, SUPV3L1, TAGLN3, DNAJC28, PRPS1, DLK2, NFE2L1, IFT27, PEX13, SNRNP200, ZBTB40, MIMS1, TMED1, ABCC5, AFG3L1P, PIGH, CRY1, HOXB1, ZNF529,
ZNF146, TUBB2B, ROCK1P1, ACTR5, C11orf16, DNAJC3, MIR3529, EOLA1, ZNF382, STN1, ZNF597, MIRLET7I, PAFAH1B3, MIR4733, EIF3M, DNPH1, B3GNT9, CPZ, CKLF-CMTM1, MIR23A, GTF3C2, PPIH, RINT1, TREML2, KIAA0319L,
NLRP10, CFL1P1, SEC23B, OSBPL1A, SRSF10, CHRDL2, PDP2, MIR4701, MIR4802, CNTROB, PYGB, TMEM69, CEACAM1, ABCB6, SNORA3A, GPR21, PLOD1, RELCH, LOC100128176, DPRXP4, NUP85, TSC1, PTMA, INTS14, SNORD97,
SNORD101, ART3, HLCS, MIR92A1, H2BC10, LOC653160, NYNRIN, MIR107, SH3GL1P2, TPGS1, BSDC1, LINC00163, AIG1, PIK3R5, PIK3AP1, STON2, GPRC5D, FLVCR1, ATP6V0D1, MIR3189, SNORA30, LCK, SLC35A4, MPDU1, KLHDC8B,
PER2, HCST, SLC45A2, BRMS1, BTD, MIR27A, NGRN, EMC1, PRMT2, WDR4, TULP4, SKP1, CDKN2B-AS1, ZNF304, KDM8, NXF1, CKAP2, STAM, IKBKG, UTP4, SNAPC1, SLC15A3, CDC6, POU2AF3, PDE4A,
DNAJC6, ACER2, CDH3, PDSS2, MFSD2A, LOC100190940, CDH22, NCDN, INTS13, PIGL, CKLF, ACAD9, ZSCAN10, CALB2, OCIAD1, ZNF391, RAD54L2, ITGB1BP1, GAL3ST2, ATXN7L2, OLFM1, AP2B1, RSRP1, MIRLET7F1, USP54,
RAMAC, ENDOV, TYROBP, CDK20, RPA2, GPR39, MIR16-2, PIR-FIGF, LOC100652768, SNORA70, SEC24A, DEGS2, CENPO, HERPUD2, C1orf52, SRP9, AASS, PLCXD1, SRGAP3, FZD8, ALG3, TMEM216, SNORD87, CABYR, MYRF-AS1,
POP5, DFFA, RSPO2, TRIM52, MIR93, KCNQ1OT1, PCBD2, FAM50B, MIR874, TMEM243, APBB3, LOC100130673, SNORD6, TRIP11, P2RY6, C9orf85, SMG7, SNORD115-7, TSEN2, ZMAT4, GJD3, AASDHPPT, CHEK1, NOP14, CMTM6,
DCAF4L1, MIR548F5, NRDC, POLA2, CIT, MIR1206, GPR83, CFAP61, LINC03103, MIR103A1, CXCL5, SNORD35A, MRPS28, MUC17, LINC00336, PREPL, ZNF536, CLN5, CFAP20, BOC, SETD4, SLC7A6, TIMM17A, RPS6KL1, TCP11L2,
COX20, SNORA15, MIR195, STARD10, CDYL2, BOLA3, CEP85, MIR1291, LPIN3, LOC100287036, MIR4517, VCL, ZNF785, ZSCAN2, CLTCL1, USP32, SPTB, NIT2, LOC401320, OSBPL8, ITGAX, VEZF1

Gene list: H3K36me3_H9
